Organism: Danio rerio
Source: Gene Ontology annotations
Aspect: molecular function
Evidence codes: IBA biological aspect of ancestor; IEA electronic annotation

Genes annotated directly (1):
- mettl9 (methyltransferase 9, His-X-His N1-histidine): enables, IEA; IBA

GO term: protein-L-histidine N-pros-methyltransferase activity
Catalysis of the reaction: L-histidyl-[protein] + S-adenosyl-L-methionine = N(pros)-methyl-L-histidyl-[protein] + S-adenosyl-L-homocysteine.
Identifier: GO:0106370
Parent terms: is a N-methyltransferase activity; is a protein methyltransferase activity; is a S-adenosylmethionine-dependent methyltransferase activity
